ESR1 (Homo sapiens): relations recorded in MSigDB transcription factor motif sets

ESR1 controls expression of ABL1; ADAMTS14; ADAMTS15; ADAMTS8; ADAMTSL3; ADAMTSL5; ADCYAP1; AGPS; AK2; ALDOA; ALKBH6; ALPG; ALPI; ANKHD1; ANKHD1-EIF4EBP3; ANKRD2; AOC2; ARF5; ARFGEF1; ARHGEF37; ASB8; ASTN1; ATOH1; ATP1B4; ATP5F1A.
ESR1 controls expression of ATP5PO; ATP6V0A4; ATP6V1A; ATP6V1B1; B3GALT2; B4GALNT1; B4GALT2; B4GALT3; BAIAP2L2; BARHL1; BCL2L13; BCL6; BDNF; BMPR2; BRAF; BTBD3; BTG2; BZW2; C7orf33; CA4; CAMKK2; CAMTA2; CAPN12; CCDC9B; CCSER2.
ESR1 controls expression of CD37; CDC14A; CDH16; CDHR5; CDK13; CDK14; CDKL5; CDKN1A; CEBPB; CELF1; CEP97; CHAT; CHCHD4; CHD2; CHD6; CHMP3; CHRDL1; CIC; CIDEC; CKM; CKMT1A; CKMT1B; CLDN12; CLEC11A; CLOCK.
ESR1 controls expression of CLUH; CNNM1; CNNM2; CNTF; CNTLN; COL10A1; COMMD3; COPRS; COX5A; COX6C; COX7A2L; COX7B; CPEB3; CPLX2; CPNE1; CRABP2; CREB3; CSRP3; CUTA; CYC1; CYP21A2; CYP26A1; CYP39A1; DAB2; DACT2.
ESR1 controls expression of DAXX; DBNDD2; DCHS1; DCTN2; DCX; DKK2; DNAJB4; DNMT3A; DOCK4; DOLPP1; DTNB; DUSP3; DUSP4; EAPP; EEF1A2; EEF1B2; EFHD1; EFNA3; EFNB2; EIF1AX; ELAPOR1; ELAVL1; ELAVL4; ELF4; ELK3.
ESR1 controls expression of EME1; EML3; EPG5; EPHA7; EPN3; ERN1; ESRRA; ESRRB; ESRRG; EWSAT1; EYA3; F13A1; FAM174B; FAM193B; FAM20C; FBXO40; FBXW4; FBXW7; FDX2; FGF12; FGF9; FGFR2; FGFR3; FH; FHL1 [PMID 18310284].
ESR1 controls expression of FKBP4; FMNL1; FOXF2; FSBP; FST; FZD4; GABARAPL2; GAD2; GAL3ST3; GALNT15; GARIN2; GARIN3; GATA4; GCM1; GDPD1; GFAP; GFPT2; GJA1; GLG1; GLUD1; GNAS; GPC4; GPR3; GREB1 [PMID 15345050, 18310284, 22558281, 23384675, 33405908, 33769548]; GREM1.
ESR1 controls expression of GRIA4; GRID2; GRM1; HCK; HCN4; HEXIM2; HIBADH; HIPK2; HMGB3; HOXA10; HOXA3; HOXA5; HOXC13; HPCAL4; HPX; HTATSF1; IDH3A; IDH3G; IER3; IL17RE; IL23R; INPP5F; INVS; IP6K1; IRAG1.
ESR1 controls expression of IRF2BPL; ISCU; ITGB8; JMJD1C; JPH2; KCNH5; KCNIP4; KCNJ15; KCNJ2; KCNK4; KCNN2; KDM2A [PMID 37315367]; KIF5A; KIRREL3; KLHL34; KMT2E; KTN1; LAMB2; LCP1; LDB2; LEFTY1 [PMID 25136773]; LEFTY2; LETM1; LINC00310; LINC00487.
ESR1 controls expression of LINC01101; LINC01565; LMNTD1; LOX; LOXL3; LOXL4; LPAR4; LPL [PMID 19059307]; LRATD2; LRFN4; LRPPRC; LYSMD2; MACO1; MADD; MAFB; MAML3; MANF; MAP1A; MAP1LC3A; MAP2K5; MAP2K7; MAPK6; MAPRE1; MARCHF5; MASP1.
ESR1 controls expression of MAST1; MCRS1; MEF2D; MEOX2; MICALL1; MINDY1; MINK1; MIR9-1HG; MMEL1; MNT; MPPED2; MROH5; MROH7; MRPL27; MTDH; MTX2; MXI1; MYADM; MYBPC2; MYO19; NAA30; NAA50; NDRG2; NDUFA5; NDUFS1.
ESR1 controls expression of NEFH; NFKBIA; NKX6-1; NKX6-3; NLGN2; NLK; NOL4; NPAS2; NR2C2; NR2F1; NR2F2; NR2F6; NR6A1; NRSN2; NSMCE2; NUDT4; NUFIP2; NXPH4; OAZ2; OAZ3; OLAH; ONECUT2; OS9; OSGIN1; OSR1.
ESR1 controls expression of OTUD7B; OVOL1; OVOL2; PAX6; PCDH18; PDGFB; PGAP4; PGF; PGLYRP2; PHF1; PI4K2A; PICALM; PIGW; PIP4K2A; PITX1; PLA2G5; PLAC1; PLD5; PLEC; PLEKHG6; PLXNB1; PMFBP1; PMP22; PNLIPRP2; PNPLA2.
ESR1 controls expression of POU5F1; PPARA; PPM1E; PPM1N; PPP4R3A; PRDM13; PRG2; PRKAA2; PRUNE1; PSD3; PSMF1; PTCHD1; RAB27B; RANBP9; RAP2C; RARA; RASA4; RASGRF1; RASIP1; RB1CC1; RBMXL2; RCOR1; RCOR2; RELL2; REST.
ESR1 controls expression of REV3L; RFX1; RGS7; RGS9BP; RHOQ; RIMS4; ROCK2; ROM1; SAG; SARNP; SART3; SATB1; SCHIP1; SCML4; SCT; SEH1L; SEMA4G; SH3BP1; SIRPA; SLC10A2; SLC16A13; SLC16A6; SLC20A1; SLC22A6; SLC25A1.
ESR1 controls expression of SLC25A27; SLC25A3; SLC26A9; SLC35B1; SLC38A2; SLC4A7; SLC7A3; SLC8A3; SLCO3A1; SMARCA1; SMCR8; SMPD1; SMPX; SNTG1; SOCS2; SORBS2; SOX12; SOX15; SOX2; SP6; SPAG9; SPATA7; SPOCK2; SPRY2; SPTAN1.
ESR1 controls expression of SRGN; SRSF3; SSR4; ST3GAL1; STAC2; STAU1; STEAP2; STMN1; STOML2; TBC1D10A; TBX5; TBX6; TCF7; TCF7L2; TEF; TET1; TEX12; TFAP2C; TIAL1; TIMM23; TINAG; TLN1; TLX3; TMEM106C; TMEM270.
ESR1 controls expression of TMEM38A; TMEM43; TMEM53; TOMM40 [PMID 20884965]; TOR1AIP2; TPM3; TPPP3; TREX2; TRPS1; TTBK2 [PMID 20884965]; TTLL11; TUBA8; TUG1; UBE2K; UBE2R2; UBQLN1; UHRF2; UQCRC1; USP12; UTP18; VEGFA; VGF; WBP1L; WNT10A; WNT2.
ESR1 controls expression of WNT3; WNT4; WNT5A; WNT8A; WNT8B; WNT9B; WWP1; XPNPEP1; XPO6; YBX2; YTHDF3; ZBTB20; ZBTB33; ZDHHC5; ZFAND5; ZFHX3; ZFP36L1; ZIC2; ZMAT4; ZNF503; ZNF532; ZNF711; ZNF792.
ESR1 has its expression controlled by ATP12A; CEBPA; CEBPB; FOXA1; GATA3; GFI1; IRF1; IRF2; IRF7; IRF8; JUN [PMID 18247370]; MAFG; MAZ; MEF2A; NF1; NFE2L1; NKX2-1; NR3C1; REPIN1; SREBF1; STAT1; STAT2; TCF3; TEAD1; TFAP4.
ESR1 has its expression controlled by TLX2; ZHX2.